# SGK2

Organism: Homo sapiens
Source: Harmonizome dataset Pathway Commons Protein-Protein Interactions
Set type: interacting protein
Association: protein-protein associations from low-throughput or high-throughput protein-protein interaction data
Measurement: association by data aggregation

serum/glucocorticoid regulated kinase 2. This gene encodes a serine/threonine protein kinase. Although this gene product is similar to serum- and glucocorticoid-induced protein kinase (SGK), this gene is not induced by serum or glucocorticoids. This gene is induced in response to signals that activate phosphatidylinositol 3-kinase, which is also true for SGK. Alternative splicing results in multiple transcript variants. [provided by RefSeq, Nov 2010] (NCBI Entrez Gene Database, 10110)

Genes (14):
HNF4A, HSP90AA1, HNF1A, APP, SCNN1B, NEDD4L, UBC, PDPK1, SCNN1A, HSP90AB1, IL3RA, SCNN1G, SCNN1D, NEDD4

Link: http://www.ncbi.nlm.nih.gov/gene/10110
